# FGFR1HighNME5- epithelial cell, Esophagus

Organism: Homo sapiens
Source: CellMarker 2.0
Tissue: Esophagus
Condition: normal

Marker genes (205):
- AARS1: reported as AARS; single-cell sequencing (PMID 29802404)
- ABHD8: single-cell sequencing (PMID 29802404)
- ABI3BP: single-cell sequencing (PMID 29802404)
- ACKR1: single-cell sequencing (PMID 29802404)
- ACOT9: single-cell sequencing (PMID 29802404)
- ACP3: reported as ACPP; single-cell sequencing (PMID 29802404)
- ADAM22: single-cell sequencing (PMID 29802404)
- ADAM33: single-cell sequencing (PMID 29802404)
- ADAMTS1: single-cell sequencing (PMID 29802404)
- ADAMTS2: single-cell sequencing (PMID 29802404)
- ADAMTSL1: single-cell sequencing (PMID 29802404)
- ADGRB2: single-cell sequencing (PMID 29802404)
- ADGRD1: single-cell sequencing (PMID 29802404)
- ADGRL3: single-cell sequencing (PMID 29802404)
- AFAP1L2: single-cell sequencing (PMID 29802404)
- AOX1: single-cell sequencing (PMID 29802404)
- APCDD1L-DT: reported as APCDD1L-AS1; single-cell sequencing (PMID 29802404)
- ARHGAP10: single-cell sequencing (PMID 29802404)
- ARHGAP30: single-cell sequencing (PMID 29802404)
- ARHGAP42: reported as TMEM133; single-cell sequencing (PMID 29802404)
- ARMH4 (armadillo like helical domain containing 4): reported as C14orf37; single-cell sequencing (PMID 29802404)
- ASB2 (ankyrin repeat and SOCS box containing 2): single-cell sequencing (PMID 29802404)
- ASPA: single-cell sequencing (PMID 29802404)
- ATP1A1-AS1: single-cell sequencing (PMID 29802404)
- ATP9B: single-cell sequencing (PMID 29802404)
- ATXN1L: single-cell sequencing (PMID 29802404)
- BMP1: single-cell sequencing (PMID 29802404)
- C17orf100: single-cell sequencing (PMID 29802404)
- CA2: single-cell sequencing (PMID 29802404)
- CADM4: single-cell sequencing (PMID 29802404)
- CDC23: single-cell sequencing (PMID 29802404)
- CDK5RAP1 (CDK5RAP1 mitochondrial tRNA methylthiotransferase): single-cell sequencing (PMID 29802404)
- CERS3: single-cell sequencing (PMID 29802404)
- CHRDL1: single-cell sequencing (PMID 29802404)
- CILP: single-cell sequencing (PMID 29802404)
- CISD3: single-cell sequencing (PMID 29802404)
- CMTM3: single-cell sequencing (PMID 29802404)
- COL16A1: single-cell sequencing (PMID 29802404)
- COL17A1: single-cell sequencing (PMID 29802404)
- COL5A3: single-cell sequencing (PMID 29802404)
- COLEC12: single-cell sequencing (PMID 29802404)
- CPZ: single-cell sequencing (PMID 29802404)
- CRKL: single-cell sequencing (PMID 29802404)
- CRMP1: single-cell sequencing (PMID 29802404)
- CSAD: single-cell sequencing (PMID 29802404)
- CTSK: single-cell sequencing (PMID 29802404)
- CYP1B1 (cytochrome P450 family 1 subfamily B member 1): single-cell sequencing (PMID 29802404)
- DAGLA: single-cell sequencing (PMID 29802404)
- DCHS1: single-cell sequencing (PMID 29802404)
- DDX31: single-cell sequencing (PMID 29802404)
- DENND10: reported as FAM45A; single-cell sequencing (PMID 29802404)
- DGUOK-AS1: single-cell sequencing (PMID 29802404)
- DLC1: single-cell sequencing (PMID 29802404)
- DLK1: single-cell sequencing (PMID 29802404)
- DOCK11: single-cell sequencing (PMID 29802404)
- EGR2 (early growth response 2): single-cell sequencing (PMID 29802404)
- ELOVL6: single-cell sequencing (PMID 29802404)
- ERMARD: single-cell sequencing (PMID 29802404)
- ETFRF1: reported as LYRM5; single-cell sequencing (PMID 29802404)
- FBN1: single-cell sequencing (PMID 29802404)
- FBXO4: single-cell sequencing (PMID 29802404)
- FBXO44: single-cell sequencing (PMID 29802404)
- FECH: single-cell sequencing (PMID 29802404)
- FGFR1: single-cell sequencing (PMID 29802404)
- FKBP10: single-cell sequencing (PMID 29802404)
- FKBP7: single-cell sequencing (PMID 29802404)
- FLRT2: single-cell sequencing (PMID 29802404)
- FNDC5: single-cell sequencing (PMID 29802404)
- FOXF1: single-cell sequencing (PMID 29802404)
- FRRS1 (ferric chelate reductase 1): single-cell sequencing (PMID 29802404)
- FSIP2: single-cell sequencing (PMID 29802404)
- FURIN: single-cell sequencing (PMID 29802404)
- FZD10-AS1: single-cell sequencing (PMID 29802404)
- GABBR1: single-cell sequencing (PMID 29802404)
- GALT: single-cell sequencing (PMID 29802404)
- GARNL3: single-cell sequencing (PMID 29802404)
- GAS1: single-cell sequencing (PMID 29802404)
- GFRA1 (GDNF family receptor alpha 1): single-cell sequencing (PMID 29802404)
- GHR: single-cell sequencing (PMID 29802404)
- GLT8D2: single-cell sequencing (PMID 29802404)
- GPR37: single-cell sequencing (PMID 29802404)
- GRK5 (G protein-coupled receptor kinase 5): single-cell sequencing (PMID 29802404)
- HAUS2: single-cell sequencing (PMID 29802404)
- HHAT: single-cell sequencing (PMID 29802404)
- HIC1: single-cell sequencing (PMID 29802404)
- HMCN2: single-cell sequencing (PMID 29802404)
- HSPA1L (heat shock protein family A (Hsp70) member 1 like): single-cell sequencing (PMID 29802404)
- IFFO1: single-cell sequencing (PMID 29802404)
- IKBIP: single-cell sequencing (PMID 29802404)
- INKA1: reported as FAM212A; single-cell sequencing (PMID 29802404)
- ISLR: single-cell sequencing (PMID 29802404)
- JAM2: single-cell sequencing (PMID 29802404)
- JAM3: single-cell sequencing (PMID 29802404)
- KCTD15 (potassium channel tetramerization domain containing 15): single-cell sequencing (PMID 29802404)
- KDELR3: single-cell sequencing (PMID 29802404)
- KLHL21: single-cell sequencing (PMID 29802404)
- KLHL31: single-cell sequencing (PMID 29802404)
- LAMA2: single-cell sequencing (PMID 29802404)
- LCAT (lecithin-cholesterol acyltransferase): single-cell sequencing (PMID 29802404)
- LETMD1 (LETM1 domain containing 1): single-cell sequencing (PMID 29802404)
- LPAR4: single-cell sequencing (PMID 29802404)
- LUM: single-cell sequencing (PMID 29802404)
- MED20: single-cell sequencing (PMID 29802404)
- MED29: single-cell sequencing (PMID 29802404)
- METTL17: single-cell sequencing (PMID 29802404)
- METTL25: single-cell sequencing (PMID 29802404)
- MFAP4 (microfibril associated protein 4): single-cell sequencing (PMID 29802404)
- MFAP5: single-cell sequencing (PMID 29802404)
- MGC72080: single-cell sequencing (PMID 29802404)
- MMP2: single-cell sequencing (PMID 29802404)
- MN1: single-cell sequencing (PMID 29802404)
- NCBP1: single-cell sequencing (PMID 29802404)
- NOD1: single-cell sequencing (PMID 29802404)
- NOM1: single-cell sequencing (PMID 29802404)
- NOMO1: single-cell sequencing (PMID 29802404)
- NRP1: single-cell sequencing (PMID 29802404)
- OGFOD3: single-cell sequencing (PMID 29802404)
- P3H3: single-cell sequencing (PMID 29802404)
- PAMR1: single-cell sequencing (PMID 29802404)
- PBK: single-cell sequencing (PMID 29802404)
- PCDH18: single-cell sequencing (PMID 29802404)
- PCDH9: single-cell sequencing (PMID 29802404)
- PCOLCE: single-cell sequencing (PMID 29802404)
- PCSK6: single-cell sequencing (PMID 29802404)
- PDGFRB: single-cell sequencing (PMID 29802404)
- PDGFRL: single-cell sequencing (PMID 29802404)
- PHETA1: reported as FAM109A; single-cell sequencing (PMID 29802404)
- PI15: single-cell sequencing (PMID 29802404)
- PI16 (peptidase inhibitor 16): single-cell sequencing (PMID 29802404)
- PIANP: single-cell sequencing (PMID 29802404)
- PIGK: single-cell sequencing (PMID 29802404)
- PKDCC: single-cell sequencing (PMID 29802404)
- PLEKHG5: single-cell sequencing (PMID 29802404)
- PLXNC1: single-cell sequencing (PMID 29802404)
- POLL: single-cell sequencing (PMID 29802404)
- POSTN: single-cell sequencing (PMID 29802404)
- PRKG2: single-cell sequencing (PMID 29802404)
- PSMG3-AS1 (PSMG3 antisense RNA 1): single-cell sequencing (PMID 29802404)
- PTBP2: single-cell sequencing (PMID 29802404)
- RARRES2: single-cell sequencing (PMID 29802404)
- RIC1: single-cell sequencing (PMID 29802404)
- ROBO3: single-cell sequencing (PMID 29802404)
- RTL5: reported as RGAG4; single-cell sequencing (PMID 29802404)
- RWDD2A: single-cell sequencing (PMID 29802404)
- SACK1C: single-cell sequencing (PMID 29802404)
- SCARA5: single-cell sequencing (PMID 29802404)
- SDHAF4: single-cell sequencing (PMID 29802404)
- SEH1L (SEH1 like nucleoporin): single-cell sequencing (PMID 29802404)
- SH3PXD2B: single-cell sequencing (PMID 29802404)
- SH3TC2: single-cell sequencing (PMID 29802404)
- SHQ1: single-cell sequencing (PMID 29802404)
- SLC16A2: single-cell sequencing (PMID 29802404)
- SLC35A1: single-cell sequencing (PMID 29802404)
- SLC37A4 (solute carrier family 37 member 4): single-cell sequencing (PMID 29802404)
- SLC45A1: single-cell sequencing (PMID 29802404)
- SLIT3: single-cell sequencing (PMID 29802404)
- SNHG15: single-cell sequencing (PMID 29802404)
- SNX10 (sorting nexin 10): single-cell sequencing (PMID 29802404)
- SNX21: single-cell sequencing (PMID 29802404)
- SOCS2 (suppressor of cytokine signaling 2): single-cell sequencing (PMID 29802404)
- STARD9: single-cell sequencing (PMID 29802404)
- STAT5B: single-cell sequencing (PMID 29802404)
- SVEP1: single-cell sequencing (PMID 29802404)
- SYT1: single-cell sequencing (PMID 29802404)
- TADA2B: single-cell sequencing (PMID 29802404)
- TARS3 (threonyl-tRNA synthetase 3): reported as TARSL2; single-cell sequencing (PMID 29802404)
- TBC1D8B: single-cell sequencing (PMID 29802404)
- TENM4: single-cell sequencing (PMID 29802404)
- TGFBR3: single-cell sequencing (PMID 29802404)
- THBS2: single-cell sequencing (PMID 29802404)
- TMEM132A (transmembrane protein 132A): single-cell sequencing (PMID 29802404)
- TMEM144 (transmembrane protein 144): single-cell sequencing (PMID 29802404)
- TMSB15B: single-cell sequencing (PMID 29802404)
- TNFAIP6: single-cell sequencing (PMID 29802404)
- TPGS1: single-cell sequencing (PMID 29802404)
- TRERF1: single-cell sequencing (PMID 29802404)
- TRIM6: single-cell sequencing (PMID 29802404)
- TRIM65 (tripartite motif containing 65): single-cell sequencing (PMID 29802404)
- TRIO: single-cell sequencing (PMID 29802404)
- TROAP: single-cell sequencing (PMID 29802404)
- TSPAN4: single-cell sequencing (PMID 29802404)
- TTK: single-cell sequencing (PMID 29802404)
- U2AF2: single-cell sequencing (PMID 29802404)
- USP32P2: single-cell sequencing (PMID 29802404)
- USP49: single-cell sequencing (PMID 29802404)
- VCAM1: single-cell sequencing (PMID 29802404)
- VSTM4: single-cell sequencing (PMID 29802404)
- WARS2: single-cell sequencing (PMID 29802404)
- XPNPEP2: single-cell sequencing (PMID 29802404)
- ZBTB17: single-cell sequencing (PMID 29802404)
- ZDHHC8: single-cell sequencing (PMID 29802404)
- ZFHX4: single-cell sequencing (PMID 29802404)
- ZKSCAN3: single-cell sequencing (PMID 29802404)
- ZNF354A: single-cell sequencing (PMID 29802404)
- ZNF436: single-cell sequencing (PMID 29802404)
- ZNF512 (zinc finger protein 512): single-cell sequencing (PMID 29802404)
- ZNF546: single-cell sequencing (PMID 29802404)
- ZNF587: single-cell sequencing (PMID 29802404)
- ZNF628 (zinc finger protein 628): single-cell sequencing (PMID 29802404)
- ZNF700: single-cell sequencing (PMID 29802404)
- ZNF761: single-cell sequencing (PMID 29802404)
- ZNF773: single-cell sequencing (PMID 29802404)
- ZNF799: single-cell sequencing (PMID 29802404)
- ZSCAN22: single-cell sequencing (PMID 29802404)
- ZZEF1: single-cell sequencing (PMID 29802404)

Cell Ontology: CL:0000066
Papers: Tracing the temporal-spatial transcriptome landscapes of the human fetal digestive tract using single-cell RNA-sequencing. Nature cell biology 2018 (PMID 29802404)
